Organism: Drosophila melanogaster
Source: Gene Ontology annotations
Aspect: molecular function
Evidence codes: IBA biological aspect of ancestor; IPI physical interaction

Genes annotated directly (5):
- Hk (Hyperkinetic): enables, IPI with eag PMID:9497369; IBA
- Dpp10 (Dipeptidyl peptidase 10): enables, IPI with UniProtKB:Q62897 PMID:27198182
- eag (ether a go-go): enables, IPI with Hk PMID:9497369
- CheB42a (Chemosensory protein B 42a): enables, IPI with ppk25 PMID:20195381
- Ank (Ankyrin): enables, IBA

GO term: transmembrane transporter binding
Binding to a transmembrane transporter, a protein or protein complex that enables the transfer of a substance, usually a specific substance or a group of related substances, from one side of a membrane to the other.
Identifier: GO:0044325
Parent terms: is a protein binding
